DGIdb Drug Targets 2026
Organism: Homo sapiens
Source: Harmonizome
Sets of proteins targeted by drugs by data aggregation

MYC (AVI-5126)
HRH1 (LEVOCETIRIZINE)
MTNR1A, MTNR1B (S26284)
MAPK11, MAPK14, EGFR (RALIMETINIB)
MAPK14 (COMPOUND 12 [PMID: 22521646])
IL1B (TT-301)
TSHR, CYP2C9, CYP2C19, CYP2D6 ((R)-FLECAINIDE)
SSTR2 (ANALOG 31 [PMID:18543899])
CHRNG, CHRND, CHRNE, CHRNB1, CHRNA1 (MIVACURIUM CHLORIDE)
OPRK1, OPRD1, OPRM1 (NALMEFENE)
SCN3A, SCN2A, SCN4A, SCN8A, SCN1A, SCN5A (BC-III)
CSF3R, CSF1R (ANTI-C-FMS MONOCLONAL ANTIBODY AMG 820)
SLC6A3, SLC6A2 (BUPROPION HYDROBROMIDE)
TRPV1 (AMG 9810)
SLC6A4, UGT1A1, SLC6A2, HTR7, SLC6A3, CYP2D6 (DESVENLAFAXINE SUCCINATE)
EP300, CREBBP (SGC-CBP30)
EGFR (MOBOCERTINIB)
PTGS1 (ANTIPYRINE; A member of the class of pyrazoles that is 1,2-dihydropyrazol-3-one substituted with methyl groups at C-1 and C-5 and with a phenyl group at N-2. (Chemical Entities of Biological Interest Ontology, CHEBI_31225))
NFE2L2 (PIRITREXIM ISETHIONATE)
LPAR3, LPAR1 (ALKYL OMPT)
CSK, KDR, RET, KIT (RIVOCERANIB)
CHRM1, CHRM5 (TROSPIUM)
CCL18, G6PD, KDM4E, EHMT2 (NORFLOXACIN; A quinolinemonocarboxylic acid with broad-spectrum antibacterial activity against most gram-negative and gram-positive bacteria. Norfloxacin is bactericidal and its mode of action depends on blocking of bacterial DNA replication by binding itself to an enzyme called DNA gyrase. (Chemical Entities of Biological Interest Ontology, CHEBI_100246))
FN1 (L19SIP 131I)
EEF2 (LMB-9)
OPRM1 (DIHYDROCODEINE BITARTRATE)
FSHB, FSHR, LHCGR (FOLLICLE STIMULATING HORMONE)
GNRHR (HISTRELIN ACETATE)
KISS1R (KISSPEPTIN-15)
SLC6A2, SLC6A3, SLC6A4 (PHENTERMINE RESIN)
